adult fruitless aSP-a (male) neuron
Drosophila melanogaster, Alliance of Genome Resources curated wild-type expression

Adult male fruitless-expressing neuron that develops from the SMPad1 neuroblast (Ito et al., 2013; Yu et al., 2013). It has its soma in the pars intercerebralis and projects laterally, arborizing extensively in the lateral protocerebral complex (Yu et al., 2010). Many of these cells are activated by the presence of females, but not males (Takayanagi-Kiya and Kiya, 2019). There are approximately 50-60 of these cells per hemisphere (Lee et al., 2000; Cachero et al., 2010).

Identifier: FBbt:00110595
Synonyms: adult male fru-aSP2 neuron; adult male fruitless aSP2 neuron; male aSP-a neuron
Parent terms: is a adult SMPad1 (male) lineage neuron; is a adult fruitless aSP-a neuron

Genes expressed here (2):
- fru (fruitless): (adult stage, immunohistochemistry) PMID:24440391; (adult stage, in situ reporter) PMID:24440391; 1 more
- Oamb (Octopamine receptor in mushroom bodies): (adult stage, in situ reporter) PMID:28858617
